adult neuroblast
Drosophila melanogaster, FlyBase phenotype annotations (phenotypic class, or the anatomical structure affected)

Genes whose perturbation gives this phenotype (1):
- neb (nebbish): neb<24-O> PMID:9230081
